microRNA set: SAA1
Species: Homo sapiens
Database: miEAA, miRTarBase mature

microRNAs (23):
hsa-miR-7110-5p, hsa-miR-6732-5p, hsa-miR-6753-5p, hsa-miR-4701-3p, hsa-miR-6760-5p, hsa-miR-4270, hsa-miR-4441, hsa-miR-6752-5p, hsa-miR-608, hsa-miR-4651, hsa-miR-6731-5p, hsa-miR-6736-5p, hsa-miR-1262, hsa-miR-6842-5p, hsa-miR-6754-5p, hsa-miR-6748-5p, hsa-miR-7113-5p, hsa-miR-8085, hsa-miR-6769b-5p, hsa-miR-6766-5p, hsa-miR-34a-5p, hsa-miR-6769a-5p, hsa-miR-6756-5p
